Relations of Homo sapiens SMARCA5 in MSigDB transcription factor motif sets, through Pathway Commons

SMARCA5 has its expression controlled by CREB1; E4F1; EGR1; EGR2; EGR3; ESRRA; GATA1; KLF12; MYOD1; NHLH1; NRF1; PAX3; PPARA; REPIN1; SOX9; SP1; VDR.